# L-ornithine biosynthetic process

Organism: Aspergillus nidulans FGSC A4
Source: Gene Ontology annotations
Aspect: biological process
Evidence codes: IBA biological aspect of ancestor; IMP mutant phenotype

The chemical reactions and pathways resulting in the formation of ornithine, an amino acid only rarely found in proteins, but which is important in living organisms as an intermediate in the reactions of the urea cycle and in arginine biosynthesis.

Genes annotated directly (2):
- arg2 (acetyl-CoA:L-glutamate N-acetyltransferase): involved in, IBA
- ornA: involved in, IBA | acts upstream of or within, IMP PMID:14732264

Identifier: GO:0006592
Synonyms: ornithine anabolism; ornithine biosynthesis; ornithine formation; ornithine synthesis
Parent terms: is a ornithine metabolic process; is a amino acid biosynthetic process; is a non-proteinogenic amino acid biosynthetic process
